microRNA set: hematopoietic stem cell migration to bone marrow (GO:0097241)
Species: Mus musculus
Database: miEAA, GO Annotations indirect mature

microRNAs (7):
mmu-miR-155-5p, mmu-miR-5101, mmu-miR-223-3p, mmu-miR-34b-5p, mmu-let-7b-5p, mmu-miR-15a-5p, mmu-miR-324-3p
